Organism: Homo sapiens
Source: Gene Ontology annotations
Aspect: biological process
Evidence codes: ISS sequence or structural similarity

Genes annotated directly (1):
- OVOL2 (ovo like zinc finger 2): involved in, ISS PMID:36228616

GO term: negative regulation of white fat cell proliferation
Any process that stops or decreases the rate or extent of white fat cell proliferation.
Identifier: GO:0070351
Synonyms: down regulation of white fat cell proliferation; down-regulation of white fat cell proliferation; downregulation of white fat cell proliferation; negative regulation of white adipocyte proliferation; negative regulation of white adipose cell proliferation
Parent terms: is a negative regulation of fat cell proliferation; is a regulation of white fat cell proliferation
Regulates: negatively regulates white fat cell proliferation
